Organism: Macaca mulatta
Source: Gene Ontology annotations
Aspect: molecular function
Evidence codes: IBA biological aspect of ancestor; IEA electronic annotation

Genes annotated directly (2):
- CMTR1: enables, IEA; IBA
- CMTR2: enables, IBA

GO term: methyltransferase cap1 activity
Catalysis of the reaction: a 5'-end (N(7)-methyl 5'-triphosphoguanosine)-ribonucleoside in mRNA or snRNA + S-adenosyl-L-methionine = a 5'-end (N(7)-methyl 5'-triphosphoguanosine)-(2'-O-methyl-ribonucleoside) in mRNA or snRNA + S-adenosyl-L-homocysteine + H+. This activity catalyzes the methylation of the ribose on the first transcribed nucleotide of mRNAs and snRNAs.
Identifier: GO:0004483
Parent terms: is a O-methyltransferase activity; is a RNA methyltransferase activity
